Transcription factor: HAC1 (transcription factor HAC1) (part 4 of 4)
Species: Saccharomyces cerevisiae
Database: TFLink, small-scale evidence

Targets, continued:
- INO1: array technology/partial DNA sequence identification by hybridization,footprinting,full identification by RNA sequencing [Yeastract]; PMID 16371132, 25275008, 16880382, 30016623, 24170807
- KTR1: array technology/partial DNA sequence identification by hybridization,footprinting,full identification by RNA sequencing [Yeastract]; PMID 30016623, 24170807, 16371132
- RPL7B: footprinting,full identification by RNA sequencing [Yeastract]; PMID 30016623, 24170807
- SFB3: footprinting,full identification by RNA sequencing [Yeastract]; PMID 30016623, 24170807
- ADE17: footprinting,full identification by RNA sequencing [Yeastract]; PMID 30016623, 24170807
- YPR158W-B: footprinting,full identification by RNA sequencing [Yeastract]; PMID 30016623, 24170807
- LIA1: footprinting [Yeastract]; PMID 30016623, 24170807
- FRM2 (type II nitroreductase): footprinting,full identification by RNA sequencing [Yeastract]; PMID 30016623, 24170807
- FRT1: footprinting,full identification by RNA sequencing [Yeastract]; PMID 30016623, 24170807
- LDB17: chromatin immunoprecipitation array,footprinting,full identification by RNA sequencing [Yeastract]; PMID 15343339, 30016623, 24170807
- SAM4: footprinting,full identification by RNA sequencing [Yeastract]; PMID 30016623, 24170807
- YMR085W: footprinting [Yeastract]; PMID 30016623, 24170807
- COS7: footprinting,full identification by RNA sequencing [Yeastract]; PMID 12051917, 30016623, 24170807
- URA10: footprinting [Yeastract]; PMID 30016623, 24170807
- YMR158C-A: footprinting [Yeastract]; PMID 30016623, 24170807
- FCY21: footprinting,full identification by RNA sequencing [Yeastract]; PMID 30016623, 24170807
- YOR293C-A: footprinting [Yeastract]; PMID 30016623, 24170807
- CMC4: footprinting,full identification by RNA sequencing [Yeastract]; PMID 30016623, 24170807
- YPL264C: footprinting,full identification by RNA sequencing [Yeastract]; PMID 30016623, 24170807
- SER33: footprinting [Yeastract]; PMID 30016623, 24170807
- HIT1: footprinting,full identification by RNA sequencing [Yeastract]; PMID 30016623, 24170807
- KTR2: footprinting,full identification by RNA sequencing [Yeastract]; PMID 30016623, 24170807
- CPP3: footprinting,full identification by RNA sequencing [Yeastract]; PMID 30016623, 24170807
- FRT2: footprinting,full identification by RNA sequencing [Yeastract]; PMID 30016623, 24170807
- HOP1: footprinting,full identification by RNA sequencing [Yeastract]; PMID 25275008, 30016623, 24170807
- UBC11: footprinting,full identification by RNA sequencing [Yeastract]; PMID 25275008, 30016623, 24170807
- STE4: footprinting,full identification by RNA sequencing [Yeastract]; PMID 30016623, 24170807
- BAT1: footprinting,full identification by RNA sequencing [Yeastract]; PMID 30016623, 24170807
- SPS19: footprinting,full identification by RNA sequencing [Yeastract]; PMID 30016623, 24170807
- IMA5: footprinting [Yeastract]; PMID 30016623, 24170807
- YSC83: footprinting,full identification by RNA sequencing [Yeastract]; PMID 30016623, 24170807
- MUD2 (Mud2p): footprinting,full identification by RNA sequencing [Yeastract]; PMID 30016623, 24170807
- BNA5: footprinting,full identification by RNA sequencing [Yeastract]; PMID 30016623, 24170807
- HNT1: array technology/partial DNA sequence identification by hybridization,footprinting,full identification by RNA sequencing [Yeastract]; PMID 30016623, 24170807, 16371132
- YJL213W: footprinting,full identification by RNA sequencing [Yeastract]; PMID 30016623, 24170807
- URH1: array technology/partial DNA sequence identification by hybridization,footprinting,full identification by RNA sequencing [Yeastract]; PMID 16371132, 25275008, 16880382, 30016623, 24170807
- STB2: footprinting,full identification by RNA sequencing [Yeastract]; PMID 30016623, 24170807
- PMT2: array technology/partial DNA sequence identification by hybridization,footprinting,full identification by RNA sequencing [Yeastract]; PMID 30016623, 24170807, 16371132
- LAM4: footprinting,full identification by RNA sequencing [Yeastract]; PMID 30016623, 24170807
- RGD3: footprinting,full identification by RNA sequencing [Yeastract]; PMID 30016623, 24170807
- RPL27A: footprinting,full identification by RNA sequencing [Yeastract]; PMID 30016623, 24170807
- ERG11: footprinting [Yeastract]; PMID 30016623, 24170807
- STE6: footprinting,full identification by RNA sequencing [Yeastract]; PMID 30016623, 24170807
- LYS2: footprinting [Yeastract]; PMID 30016623, 24170807
- YMR315W: array technology/partial DNA sequence identification by hybridization,footprinting,full identification by RNA sequencing [Yeastract]; PMID 30016623, 24170807, 16371132
- NUS1: array technology/partial DNA sequence identification by hybridization,footprinting,full identification by RNA sequencing [Yeastract]; PMID 30016623, 24237754, 24170807, 16371132
- PNS1: footprinting,full identification by RNA sequencing [Yeastract]; PMID 30016623, 24170807
- YDL218W: footprinting [Yeastract]; PMID 30016623, 24170807
- BAR1: array technology/partial DNA sequence identification by hybridization,footprinting,full identification by RNA sequencing [Yeastract]; PMID 24170807, 30016623, 16880382
- REV7: footprinting [Yeastract]; PMID 30016623, 24170807
- AGA1: footprinting [Yeastract]; PMID 30016623, 24170807
- RPS14B: footprinting,full identification by RNA sequencing [Yeastract]; PMID 30016623, 24170807
- YPT35: footprinting [Yeastract]; PMID 30016623, 24170807
- VTC3: array technology/partial DNA sequence identification by hybridization,footprinting,full identification by RNA sequencing [Yeastract]; PMID 30016623, 24170807, 16371132
- RPS8B: footprinting,full identification by RNA sequencing [Yeastract]; PMID 30016623, 24170807
- SIL1: array technology/partial DNA sequence identification by hybridization,chromatin immunoprecipitation array,footprinting,full identification by RNA sequencing [Yeastract]; PMID 16371132, 25275008, 15343339, 16880382, 30016623, 24170807 and 1 more
- TOS8: footprinting,full identification by RNA sequencing [Yeastract]; PMID 30016623, 24170807
- PKP2 (protein kinase PKP2): footprinting,full identification by RNA sequencing [Yeastract]; PMID 30016623, 24170807
- YPT32: footprinting [Yeastract]; PMID 30016623, 24170807
- PMT3: array technology/partial DNA sequence identification by hybridization,footprinting,full identification by RNA sequencing [Yeastract]; PMID 25275008, 30016623, 24170807, 16371132
- CTT1: footprinting [Yeastract]; PMID 30016623, 24170807
- AMS1: footprinting,full identification by RNA sequencing [Yeastract]; PMID 30016623, 24170807
- REC102: footprinting [Yeastract]; PMID 30016623, 24170807
- GDH3: footprinting,full identification by RNA sequencing [Yeastract]; PMID 30016623, 24170807
- ENO2: footprinting,full identification by RNA sequencing [Yeastract]; PMID 30016623, 24170807
- SER3: footprinting,full identification by RNA sequencing [Yeastract]; PMID 30016623, 24170807
- HEM15: footprinting,full identification by RNA sequencing [Yeastract]; PMID 25275008, 30016623, 24170807
- GAT1: footprinting,full identification by RNA sequencing [Yeastract]; PMID 30016623, 24170807
- DED81: footprinting [Yeastract]; PMID 30016623, 24170807
- DYS1: footprinting,full identification by RNA sequencing [Yeastract]; PMID 30016623, 24170807
- ZRT1: footprinting,full identification by RNA sequencing [Yeastract]; PMID 30016623, 24170807
- RRP1: footprinting [Yeastract]; PMID 30016623, 24170807
- BZZ1: footprinting [Yeastract]; PMID 30016623, 24170807
- NFT1: footprinting [Yeastract]; PMID 30016623, 24170807
- ZTA1: footprinting,full identification by RNA sequencing [Yeastract]; PMID 30016623, 24170807
- PGU1: footprinting [Yeastract]; PMID 30016623, 24170807
- YNL134C: footprinting,full identification by RNA sequencing [Yeastract]; PMID 30016623, 24170807
- LYS1: footprinting,full identification by RNA sequencing [Yeastract]; PMID 30016623, 24170807
- GLO4: footprinting [Yeastract]; PMID 30016623, 24170807
- HOR7: array technology/partial DNA sequence identification by hybridization,footprinting,full identification by RNA sequencing [Yeastract]; PMID 24170807, 30016623, 16880382
- NDJ1: array technology/partial DNA sequence identification by hybridization,footprinting,full identification by RNA sequencing [Yeastract]; PMID 24170807, 30016623, 16880382
- MPA43: footprinting,full identification by RNA sequencing [Yeastract]; PMID 25275008, 30016623, 24170807
- YDR124W (uncharacterized protein): footprinting,full identification by RNA sequencing [Yeastract]; PMID 30016623, 24170807
- HMS1: footprinting,full identification by RNA sequencing [Yeastract]; PMID 30016623, 24170807
- SPO77: footprinting,full identification by RNA sequencing [Yeastract]; PMID 30016623, 24170807
- TDH2: array technology/partial DNA sequence identification by hybridization,footprinting,full identification by RNA sequencing [Yeastract]; PMID 24170807, 30016623, 16880382
- KRE5: footprinting,full identification by RNA sequencing [Yeastract]; PMID 30016623, 24170807
- GAC1: footprinting [Yeastract]; PMID 30016623, 24170807
- SNO3: footprinting,full identification by RNA sequencing [Yeastract]; PMID 30016623, 24170807
- GSY1: footprinting,full identification by RNA sequencing [Yeastract]; PMID 30016623, 24170807
- PAD1: footprinting,full identification by RNA sequencing [Yeastract]; PMID 30016623, 24170807
- APM2: footprinting,full identification by RNA sequencing [Yeastract]; PMID 30016623, 24170807
- GIC2: array technology/partial DNA sequence identification by hybridization,footprinting [Yeastract]; PMID 24170807, 30016623, 16880382
- YML108W: footprinting,full identification by RNA sequencing [Yeastract]; PMID 30016623, 24170807
- MSH1: footprinting,full identification by RNA sequencing [Yeastract]; PMID 30016623, 24170807
- ATG7: footprinting,full identification by RNA sequencing [Yeastract]; PMID 30016623, 24170807
- YKL106C-A: footprinting [Yeastract]; PMID 30016623, 24170807
- TYE7: array technology/partial DNA sequence identification by hybridization,footprinting,full identification by RNA sequencing [Yeastract]; PMID 30016623, 24170807, 16371132
- KAR2: array technology/partial DNA sequence identification by hybridization,chromatin immunoprecipitation array,footprinting,full identification by RNA sequencing,northern blot,reverse transcription pcr,tag visualisation by enzyme assay [Yeastract]; PMID 8898193, 9545334, 27554843, 16371132, 25275008, 15343339 and 7 more
- YNL284C-B: footprinting,full identification by RNA sequencing [Yeastract]; PMID 30016623, 24170807
- YLF2 (Ylf2p): footprinting [Yeastract]; PMID 30016623, 24170807
- MET28: footprinting,full identification by RNA sequencing [Yeastract]; PMID 30016623, 24170807
- ALR2: footprinting [Yeastract]; PMID 30016623, 24170807
- TDA1: footprinting,full identification by RNA sequencing [Yeastract]; PMID 30016623, 24170807
- MET16: footprinting,full identification by RNA sequencing [Yeastract]; PMID 30016623, 24170807
- TY1A-PR2: footprinting,full identification by RNA sequencing [Yeastract]; PMID 30016623, 24170807
- SHH3: footprinting,full identification by RNA sequencing [Yeastract]; PMID 30016623, 24170807
- YBL008W-A: footprinting [Yeastract]; PMID 30016623, 24170807
- YOL057W: footprinting,full identification by RNA sequencing [Yeastract]; PMID 30016623, 24170807
- SWA2 (auxilin-like protein SWA2): footprinting,full identification by RNA sequencing [Yeastract]; PMID 25275008, 30016623, 24170807
- TY1A-JR1: footprinting,full identification by RNA sequencing [Yeastract]; PMID 30016623, 24170807
- YLL066C: footprinting [Yeastract]; PMID 30016623, 24170807
- SVS1: array technology/partial DNA sequence identification by hybridization,footprinting,full identification by RNA sequencing [Yeastract]; PMID 24170807, 30016623, 16880382
- OPI3: footprinting,full identification by RNA sequencing [Yeastract]; PMID 30016623, 24170807
- ERJ5: array technology/partial DNA sequence identification by hybridization,chromatin immunoprecipitation array,footprinting,full identification by RNA sequencing [Yeastract]; PMID 15343339, 16880382, 30016623, 24170807, 24237754
- RCN2 (Rcn2p): footprinting,full identification by RNA sequencing [Yeastract]; PMID 30016623, 24170807
- BNA3: footprinting,full identification by RNA sequencing [Yeastract]; PMID 30016623, 24170807
- MET22: footprinting,full identification by RNA sequencing [Yeastract]; PMID 30016623, 24170807
- VBA1: footprinting [Yeastract]; PMID 30016623, 24170807
- MTC6: footprinting [Yeastract]; PMID 30016623, 24170807
- MNT4: footprinting [Yeastract]; PMID 30016623, 24170807
- PHO12: footprinting [Yeastract]; PMID 30016623, 24170807
- MET13: footprinting,full identification by RNA sequencing [Yeastract]; PMID 30016623, 24170807
- STE12: footprinting,full identification by RNA sequencing [Yeastract]; PMID 30016623, 24170807
- SEC61: array technology/partial DNA sequence identification by hybridization,footprinting,full identification by RNA sequencing [Yeastract]; PMID 30016623, 24237754, 24170807
- PRP45: footprinting [Yeastract]; PMID 30016623, 24170807
- TPI1: footprinting [Yeastract]; PMID 30016623, 24170807
- MAL31: footprinting [Yeastract]; PMID 30016623, 24170807
- SPL2: footprinting,full identification by RNA sequencing [Yeastract]; PMID 30016623, 24170807
- CYC7: footprinting,full identification by RNA sequencing [Yeastract]; PMID 30016623, 24170807
- YGR018C: footprinting,full identification by RNA sequencing [Yeastract]; PMID 30016623, 24170807
- YNL208W: footprinting,full identification by RNA sequencing [Yeastract]; PMID 30016623, 24170807
- ARG3: footprinting,full identification by RNA sequencing [Yeastract]; PMID 30016623, 24170807
- FEX2: footprinting [Yeastract]; PMID 30016623, 24170807
- ATG41: footprinting,full identification by RNA sequencing [Yeastract]; PMID 30016623, 24170807
- YKL107W: footprinting [Yeastract]; PMID 30016623, 24170807
- SPO74: footprinting [Yeastract]; PMID 30016623, 24170807
- HIS4: footprinting,full identification by RNA sequencing [Yeastract]; PMID 30016623, 24170807
- RPL22B: footprinting [Yeastract]; PMID 30016623, 24170807
- CYB5: footprinting,full identification by RNA sequencing [Yeastract]; PMID 30016623, 24170807
- MNL1: footprinting,full identification by RNA sequencing [Yeastract]; PMID 30016623, 24170807
- GDE1: footprinting,full identification by RNA sequencing [Yeastract]; PMID 30016623, 24170807
- NMD2: footprinting [Yeastract]; PMID 30016623, 24170807
- MLS1: footprinting [Yeastract]; PMID 30016623, 24170807
- IPI1: footprinting [Yeastract]; PMID 30016623, 24170807
- TSA1: array technology/partial DNA sequence identification by hybridization,footprinting,full identification by RNA sequencing [Yeastract]; PMID 30016623, 24170807, 16371132
- HXT4: array technology/partial DNA sequence identification by hybridization,footprinting,full identification by RNA sequencing [Yeastract]; PMID 24170807, 30016623, 16880382
- GAL2: array technology/partial DNA sequence identification by hybridization,footprinting,full identification by RNA sequencing [Yeastract]; PMID 24170807, 25275008, 30016623, 16880382
- PMA2: footprinting [Yeastract]; PMID 30016623, 24170807
- VMA16 (H(+)-transporting V0 sector ATPase subunit c''): footprinting [Yeastract]; PMID 30016623, 24170807
- RIB1: array technology/partial DNA sequence identification by hybridization,footprinting [Yeastract]; PMID 30016623, 24170807, 16371132
- SVF1: footprinting [Yeastract]; PMID 30016623, 24170807
- CWP1 (Cwp1p): array technology/partial DNA sequence identification by hybridization,footprinting,full identification by RNA sequencing [Yeastract]; PMID 24170807, 30016623, 16880382, 16371132
- NCP1: footprinting,full identification by RNA sequencing [Yeastract]; PMID 30016623, 24170807
- YIL165C: footprinting,full identification by RNA sequencing [Yeastract]; PMID 30016623, 24170807
- ERP1: array technology/partial DNA sequence identification by hybridization,footprinting,full identification by RNA sequencing [Yeastract]; PMID 30016623, 24237754, 24170807, 16371132
- YDL114W: footprinting,full identification by RNA sequencing [Yeastract]; PMID 30016623, 24170807
- RME1: footprinting,full identification by RNA sequencing [Yeastract]; PMID 30016623, 24170807
- COX2: footprinting [Yeastract]; PMID 30016623, 24170807
- YNL018C: footprinting [Yeastract]; PMID 30016623, 24170807
- CLP1: array technology/partial DNA sequence identification by hybridization,footprinting,full identification by RNA sequencing [Yeastract]; PMID 24170807, 30016623, 16880382
- YPR096C: footprinting [Yeastract]; PMID 30016623, 24170807
- YBL029W: footprinting,full identification by RNA sequencing [Yeastract]; PMID 30016623, 24170807
- DIA3: footprinting,full identification by RNA sequencing [Yeastract]; PMID 25275008, 30016623, 24170807
- MPC2: footprinting,full identification by RNA sequencing [Yeastract]; PMID 30016623, 24170807
- GLG1: footprinting [Yeastract]; PMID 30016623, 24170807
- ADP1: footprinting,full identification by RNA sequencing [Yeastract]; PMID 30016623, 24170807
- YJR079W: footprinting,full identification by RNA sequencing [Yeastract]; PMID 30016623, 24170807
- YGR161C-D: footprinting,full identification by RNA sequencing [Yeastract]; PMID 30016623, 24170807
- DOG1: array technology/partial DNA sequence identification by hybridization,footprinting,full identification by RNA sequencing [Yeastract]; PMID 25275008, 30016623, 24170807, 16371132
- ADE12: footprinting,full identification by RNA sequencing [Yeastract]; PMID 30016623, 24170807
- HED1: footprinting,full identification by RNA sequencing [Yeastract]; PMID 30016623, 24170807
- YOR289W: array technology/partial DNA sequence identification by hybridization,footprinting,full identification by RNA sequencing [Yeastract]; PMID 30016623, 24170807, 16371132
- ENA5: footprinting [Yeastract]; PMID 30016623, 24170807
- SEC53: footprinting,full identification by RNA sequencing [Yeastract]; PMID 30016623, 24170807
- DER1: array technology/partial DNA sequence identification by hybridization,footprinting,full identification by RNA sequencing [Yeastract]; PMID 16371132, 25275008, 30016623, 24170807, 24237754
- SVP26: footprinting,full identification by RNA sequencing [Yeastract]; PMID 30016623, 24170807
- DAL2: footprinting [Yeastract]; PMID 30016623, 24170807
- RPL9A: footprinting,full identification by RNA sequencing [Yeastract]; PMID 30016623, 24170807
- TIR1: array technology/partial DNA sequence identification by hybridization,footprinting,full identification by RNA sequencing [Yeastract]; PMID 24170807, 30016623, 16880382
- SPO16: array technology/partial DNA sequence identification by hybridization,footprinting,full identification by RNA sequencing [Yeastract]; PMID 24170807, 30016623, 16880382
- AI3: footprinting [Yeastract]; PMID 30016623, 24170807
- NFG1: array technology/partial DNA sequence identification by hybridization,footprinting,full identification by RNA sequencing [Yeastract]; PMID 24170807, 30016623, 16880382
- ZRT2: footprinting [Yeastract]; PMID 30016623, 24170807
- RAS2: footprinting,full identification by RNA sequencing [Yeastract]; PMID 30016623, 24170807
- DLD1: footprinting,full identification by RNA sequencing [Yeastract]; PMID 30016623, 24170807
- CPA2: footprinting,full identification by RNA sequencing [Yeastract]; PMID 30016623, 24170807
- HXT1: footprinting,full identification by RNA sequencing [Yeastract]; PMID 30016623, 24170807
- SKG6: array technology/partial DNA sequence identification by hybridization,footprinting [Yeastract]; PMID 24170807, 30016623, 16880382
- ARP1 (actin-related protein 1): footprinting,full identification by RNA sequencing [Yeastract]; PMID 30016623, 24170807
- PRB1: array technology/partial DNA sequence identification by hybridization,footprinting,full identification by RNA sequencing [Yeastract]; PMID 24170807, 30016623, 16880382
- PRM1: footprinting,full identification by RNA sequencing [Yeastract]; PMID 30016623, 24170807
- HLR1: array technology/partial DNA sequence identification by hybridization,footprinting,full identification by RNA sequencing [Yeastract]; PMID 25275008, 30016623, 24170807, 16371132
- YIP3: array technology/partial DNA sequence identification by hybridization,footprinting,full identification by RNA sequencing,tag visualisation by fluorescence [Yeastract]; PMID 24170807, 30016623, 24722431, 16371132
- YNL042W-B: footprinting,full identification by RNA sequencing [Yeastract]; PMID 30016623, 24170807
- SCS7: footprinting,full identification by RNA sequencing [Yeastract]; PMID 30016623, 24170807
- TSL1: array technology/partial DNA sequence identification by hybridization,footprinting,full identification by RNA sequencing [Yeastract]; PMID 24170807, 30016623, 16880382
- NRK1: footprinting,full identification by RNA sequencing [Yeastract]; PMID 30016623, 24170807
- ICY1: array technology/partial DNA sequence identification by hybridization,footprinting,full identification by RNA sequencing [Yeastract]; PMID 24170807, 30016623, 16880382
- SAG1 (Sag1p): footprinting [Yeastract]; PMID 30016623, 24170807
- BIO5: footprinting [Yeastract]; PMID 30016623, 24170807
- GTO3: footprinting [Yeastract]; PMID 30016623, 24170807
